# erythrokeratodermia variabilis et progressiva 4

Organism: Xenopus tropicalis
Source: Alliance of Genome Resources disease annotations
Evidence codes: IEA electronic annotation

An erythrokeratodermia variabilis that is characterized by severe lesions of thick scaly skin on the face and genitals, as well as thickened, red, and scaly skin on the hands and feet and that has material basis in compound heterozygous mutation in the KDSR gene on chromosome 18q21.

Associated genes (1):
- kdsr (3-ketodihydrosphingosine reductase): implicated via orthology, IEA based on KDSR (Hsa), TSC10 (Sce)

Identifier: DOID:0080250
Synonyms: EKVP4
Parent terms: is a erythrokeratodermia variabilis; is a autosomal recessive disease
